Organism: Macaca mulatta
Source: Gene Ontology annotations
Aspect: biological process
Evidence codes: IBA biological aspect of ancestor; IEA electronic annotation

Genes annotated directly (1):
- VGF (VGF nerve growth factor inducible): involved in, IBA

Genes annotated directly: involved in, IEA (4):
- NPY5R (neuropeptide Y receptor Y5)
- GRID2 (glutamate ionotropic receptor delta type subunit 2)
- GRID1 (glutamate ionotropic receptor delta type subunit 1)
- GRM1 (glutamate metabotropic receptor 1)

GO term: synaptic signaling via neuropeptide
Cell-cell signaling to or from a synapse, mediated by a peptide.
Identifier: GO:0099538
Parent terms: is a synaptic signaling
